athp-1 (PHD-type domain-containing protein) (part 2 of 6)
Caenorhabditis elegans, TF2DNA, genes with a predicted binding site upstream

Predicted targets, continued:
clec-28, clec-29, clec-3, clec-31, clec-32, clec-33, clec-34, clec-36, clec-37, clec-38, clec-39, clec-4, clec-40, clec-41, clec-42, clec-44, clec-45, clec-48, clec-5, clec-50, clec-51, clec-53, clec-54, clec-55, clec-57,
clec-58, clec-59, clec-6, clec-60, clec-61, clec-62, clec-63, clec-64, clec-65, clec-66, clec-67, clec-68, clec-69, clec-7, clec-72, clec-73, clec-74, clec-76, clec-77, clec-78, clec-79, clec-8, clec-80, clec-82, clec-83,
clec-84, clec-85, clec-86, clec-87, clec-88, clec-90, clec-91, clec-93, clec-94, clec-96, clec-97, clec-98, clh-2, clh-3, clh-4, clh-5, clhm-1, clic-1, clik-3, clip-1, clk-1, clk-2, cln-3.1, cln-3.2, clp-1,
clp-10, clp-2, clp-3, clp-4, clp-6, clp-7, clp-8, clp-9, clpf-1, clpr-1, clpr-2, clpr-3, clpr-4, clr-1, cls-1, clu-1, clx-1, cmd-1, cmt-1, cmtr-1, cmtr-2, cnc-1, cnc-10, cnc-11, cnc-3,
cnc-4, cnc-5, cnc-6, cnc-7, cnc-8, cnep-1, cng-1, cng-2, cng-3, cnk-1, cnnm-1, cnnm-3, cnnm-4, cnnm-5, cnp-2, cnp-3, cnt-2, cnx-1, coa-3, coa-5, coa-6, coel-1, cof-2, cogc-1, cogc-2,
cogc-3, cogc-4, cogc-5, cogc-6, cogc-8, coh-1, coh-3, coh-4, col-103, col-104, col-105, col-106, col-108, col-110, col-111, col-113, col-114, col-115, col-116, col-117, col-12, col-120, col-121, col-122, col-124,
col-126, col-127, col-129, col-130, col-131, col-132, col-133, col-135, col-137, col-138, col-139, col-14, col-140, col-141, col-142, col-143, col-144, col-145, col-146, col-147, col-148, col-150, col-151, col-152, col-153,
col-155, col-156, col-158, col-159, col-161, col-162, col-163, col-164, col-165, col-168, col-169, col-17, col-170, col-171, col-174, col-176, col-177, col-178, col-179, col-180, col-182, col-184, col-185, col-186, col-19,
col-2, col-20, col-3, col-33, col-35, col-36, col-37, col-38, col-42, col-44, col-45, col-50, col-51, col-53, col-54, col-55, col-56, col-60, col-61, col-62, col-63, col-68, col-69, col-7, col-71,
col-72, col-73, col-74, col-76, col-78, col-8, col-81, col-83, col-84, col-85, col-86, col-87, col-88, col-89, col-9, col-90, col-92, col-96, col-97, col-98, col-99, com-1, comp-1, comt-2, comt-3,
comt-4, comt-5, copa-1, copd-1, cope-1, copg-1, copz-1, coq-1, coq-2, coq-3, coq-5, coq-6, cor-1, cosa-1, cox-10, cox-11, cox-14, cox-15, cox-17, cox-18, cox-19, cox-4, cox-5A, cox-5B, cox-6A,
cox-6B, cox-6C, cox-7C, cpar-1, cpb-1, cpb-2, cpb-3, cpd-1, cpd-2, cpf-1, cpf-2, cpg-1, cpg-18, cpg-19, cpg-2, cpg-20, cpg-22, cpg-23, cpg-3, cpg-4, cpg-7, cpg-8, cpg-9, cpi-1, cpi-2,
cpin-1, cpl-1, cpn-1, cpn-2, cpn-3, cpn-4, cpna-1, cpna-2, cpna-3, cpna-4, cpr-3, cpr-5, cps-6, cpsf-1, cpsf-2, cpsf-3, cpsf-4, cpt-1, cpt-2, cpt-4, cpt-5, cpt-6, cpx-2, cpz-1, cpz-2,
cra-1, crh-1, cri-1, cri-2, cri-3, crim-1, crld-1, crls-1, crmb-1, crml-1, crn-1, crn-2, crn-3, crn-5, crn-6, crn-7, cror-1, cror-2, crp-1, crt-1, crtc-1, csa-1, csb-1, csc-1, csn-2,
csn-3, csn-4, csn-5, csn-6, csp-1, csp-2, csp-3, csq-1, csr-1, cst-1, cst-2, ctbp-1, ctdh-1, cTel3X.1, cTel55X.1, ctf-18, ctf-4, ctf-8, ctg-1, ctg-2, cth-1, cth-2, ctl-1, ctl-2, ctl-3,
ctn-1, ctnb-1, ctns-1, ctps-1, ctr-9, cts-1, ctsa-1.1, ctsa-1.2, ctsa-2, ctsa-3.2, ctsa-4.1, ctsa-4.2, cua-1, cubn-1, cuc-1, cul-1, cul-2, cul-3, cul-4, cul-5, cul-6, cup-15, cup-2, cup-4, cup-5,
cus-2, cut-1, cut-3, cut-4, cut-5, cut-6, cutc-1, cuti-1, cutl-1, cutl-10, cutl-13, cutl-14, cutl-15, cutl-16, cutl-17, cutl-18, cutl-19, cutl-2, cutl-20, cutl-21, cutl-22, cutl-24, cutl-25, cutl-28, cutl-29,
cutl-3, cutl-4, cutl-5, cutl-6, cwc-15, cwf-19L1, cwf-19L2, cwn-1, cwn-2, cwp-1, cwp-2, cwp-3, cwp-4, cwp-5, cya-1, cya-2, cyb-1, cyb-2.1, cyb-2.2, cyb-3, cyc-1, cyc-2.1, cyc-2.2, cye-1, cyh-1,
cyk-1, cyk-3, cyk-4, cyk-7, cyl-1, cylc-1, cylc-2, cyn-1, cyn-10, cyn-11, cyn-12, cyn-15, cyn-16, cyn-2, cyn-3, cyn-4, cyn-5, cyn-6, cyn-7, cyn-8, cyn-9, cyp-13A1, cyp-13A10, cyp-13A12, cyp-13A2,
cyp-13A3, cyp-13A4, cyp-13A5, cyp-13A6, cyp-13A7, cyp-13A8, cyp-13B1, cyp-13B2, cyp-14A1, cyp-14A2, cyp-14A3, cyp-14A5, cyp-23A1, cyp-25A1, cyp-25A2, cyp-25A3, cyp-25A4, cyp-25A5, cyp-25A6, cyp-29A2, cyp-29A3, cyp-29A4, cyp-31A2, cyp-31A3, cyp-31A5,
cyp-32A1, cyp-33A1, cyp-33C1, cyp-33C11, cyp-33C12, cyp-33C2, cyp-33C3, cyp-33C4, cyp-33C5, cyp-33C7, cyp-33C8, cyp-33C9, cyp-33D1, cyp-33D3, cyp-33E1, cyp-33E2, cyp-33E3, cyp-34A1, cyp-34A10, cyp-34A2, cyp-34A5, cyp-34A6, cyp-34A7, cyp-34A8, cyp-34A9,
cyp-35A1, cyp-35A2, cyp-35A4, cyp-35A5, cyp-35B1, cyp-35B2, cyp-35B3, cyp-35C1, cyp-35D1, cyp-36A1, cyp-37A1, cyp-37B1, cyp-42A1, cyp-43A1, cyp-44A1, cysl-1, cysl-2, cysl-3, cysl-4, cytb-5.1, cytb-5.2, cyts-1, cyy-1, czw-1, D1005.2,
D1005.4, D1005.5, D1007.10, D1007.15, D1007.4, D1007.9, D1014.2, D1014.4, D1022.2, D1022.3, D1022.4, D1022.5, D1025.1, D1025.10, D1025.11, D1037.1, D1044.1, D1044.4, D1044.7, D1046.16, D1046.2, D1046.4, D1053.4, D1054.1, D1054.10,
D1054.18, D1054.19, D1054.5, D1054.8, D1065.3, D1069.3, D1079.1, D1081.11, D1081.12, D1081.4, D1081.5, D1086.1, D1086.11, D1086.12, D1086.18, D1086.19, D1086.2, D1086.3, D1086.5, D1086.6, D1086.7, D1086.8, D2005.1, D2005.3, D2005.6,
D2005.7, D2007.1, D2007.3, D2021.4, D2023.1, D2023.3, D2023.4, D2023.6, D2024.10, D2024.4, D2024.5, D2030.11, D2030.12, D2030.2, D2030.3, D2030.7, D2030.8, D2045.5, D2045.7, D2045.9, D2062.13, D2062.4, D2062.5, D2063.1, D2085.7,
D2092.10, D2092.4, D2096.10, D2096.11, D2096.12, D2096.13, D2096.5, D2096.7, daam-1, dac-1, dach-1, dad-1, daf-1, daf-10, daf-11, daf-14, daf-15, daf-16, daf-22, daf-25, daf-28, daf-31, daf-36, daf-37, daf-38,
daf-4, daf-41, daf-6, daf-8, daf-9, dagl-2, damt-1, dao-4, dao-6, dap-3, dars-1, dars-2, daz-1, dbd-10, dbd-11, dbd-12, dbd-14, dbd-15, dbd-16, dbd-17, dbd-18, dbd-19, dbd-2, dbd-20, dbd-3,
dbd-4, dbd-6, dbd-7, dbd-9, dbl-1, dbn-1, dbr-1, dbt-1, DC2.5, dcaf-13, dcap-1, dcap-2, dcar-1, dcn-1, dcp-66, dcr-1, dcs-1, dct-1, dct-10, dct-11, dct-12, dct-14, dct-15, dct-17, dct-18,
dct-19, dct-5, dct-6, dct-7, dct-9, ddb-1, ddi-1, ddl-1, ddl-2, ddl-3, ddn-1, ddo-1, ddo-2, ddo-3, ddp-1, ddr-1, ddr-2, ddx-10, ddx-17, ddx-19, ddx-23, ddx-27, ddx-35, ddx-46, ddx-52,
dec-7, decr-1.1, decr-1.2, decr-1.3, deg-1, deg-3, degl-1, degl-2, degt-1, del-1, del-2, del-3, del-4, del-5, del-8, del-9, delm-1, delm-2, denn-4, dep-1, depd-5, deps-1, der-2, des-2, dex-1,
dgk-1, dgk-3, dgk-5, dgn-1, dgn-2, dgn-3, dgs-1, dgtr-1, DH11.2, DH11.5, dhc-1, dhc-3, dhc-4, dhcr-24, dhfr-1, dhgd-1, dhhc-1, dhhc-10, dhhc-11, dhhc-12, dhhc-13, dhhc-14, dhhc-2, dhhc-4, dhhc-6,
dhhc-7, dhhc-8, dhod-1, dhp-1, dhp-2, dhps-1, dhrs-4, dhs-1, dhs-12, dhs-13, dhs-14, dhs-15, dhs-16, dhs-18, dhs-2, dhs-20, dhs-22, dhs-23, dhs-24, dhs-25, dhs-26, dhs-28, dhs-29, dhs-3, dhs-31,
dhs-5, dhs-6, dhs-7, dhs-8, dhs-9, dhsl-4, dib-1, did-2, die-1, dif-1, dig-1, dim-1, din-1, dip-2, dis-3, disl-2, div-1, djr-1.1, djr-1.2, dkc-1, dkf-1, dkf-2, dlat-1, dlat-2, dlc-1,
dlc-2, dlc-3, dlc-4, dlc-5, dlc-6, dld-1, dlgr-1, dlhd-1, dli-1, dlk-1, dlst-1, dmd-10, dmd-5, dmd-8, dmsr-1, dmsr-10, dmsr-11, dmsr-12, dmsr-14, dmsr-15, dmsr-16, dmsr-2, dmsr-3, dmsr-4, dmsr-5,
dmsr-6, dmsr-7, dmsr-8, dmsr-9, dnbp-1, dnc-1, dnc-2, dnc-3, dnc-4, dnc-5, dnc-6, dnj-1, dnj-10, dnj-11, dnj-12, dnj-13, dnj-14, dnj-16, dnj-17, dnj-18, dnj-19, dnj-2, dnj-21, dnj-22, dnj-23,
dnj-25, dnj-26, dnj-27, dnj-28, dnj-29, dnj-3, dnj-30, dnj-4, dnj-7, dnj-8, dnj-9, dnpp-1, dnsn-1, dock-11, dod-17, dod-18, dod-19, dod-20, dod-21, dod-22, dod-23, dod-24, dod-3, dod-6, dog-1,
dohh-1, dolk-1, dom-3, dop-1, dop-2, dop-5, dop-6, dos-1, dos-3, dot-1.3, dot-1.4, dot-1.5, doxa-1, dpf-1, dpf-2, dpf-3, dpf-4, dpf-6, dpf-7, dpff-1, dph-1, dph-3, dph-5, dph-6, dph-7,
dpl-1, dpm-1, dpm-3, dpr-1, dpsm-1, dpy-1, dpy-10, dpy-11, dpy-13, dpy-14, dpy-17, dpy-18, dpy-19, dpy-2, dpy-20, dpy-21, dpy-22, dpy-23, dpy-26, dpy-27, dpy-28, dpy-3, dpy-30, dpy-31, dpy-4,
dpy-5, dpy-7, dpy-8, dpy-9, dpyd-1, drag-1, drap-1, drd-10, drd-5, dre-1, drh-1, drh-3, drl-1, drn-1, dro-1, droe-8, drp-1, drr-1, drr-2, drsh-1, dsb-1, dsb-2, dsb-3, dsbn-1, dsc-1,
dsc-4, dscc-1, dsh-1, dsh-2, dsl-1, dsl-3, dsl-4, dsl-5, dsl-6, dsl-7, dss-1, duo-1, duo-3, duox-2, dur-1, dus-2, dut-1, duxl-1, dvc-1, dve-1, dxbp-1, dyb-1, dyc-1, dyci-1, dyf-1,
dyf-13, dyf-18, dyf-3, dyf-4, dyf-7, dyla-1, dylt-1, dylt-2, dylt-3, dyn-1, dyrb-1, dys-1, E01B7.2, E01G4.3, E01G6.1, E01G6.2, E02A10.3, E02A10.5, E02C12.10, E02C12.11, E02C12.12, E02C12.6, E02C12.8, E02D9.1, E02H1.1,
E02H1.5, E02H1.6, E02H4.2, E02H4.4, E02H4.6, E02H4.7, E02H4.8, E02H9.1, E02H9.2, E02H9.3, E02H9.6, E02H9.7, E02H9.9, E03H12.4, E03H12.5, E03H12.7, E03H12.9, E03H4.11, E03H4.2, E03H4.3, E03H4.4, E03H4.8, E04A4.3, E04D5.4, E04F6.10,
E04F6.12, E04F6.15, E04F6.4, E04F6.6, E04F6.8, E04F6.9, eaf-1, eak-4, eak-7, eakr-1, eakr-2, eakr-3, ears-1, ears-2, eas-1, eat-16, eat-17, eat-18, eat-20, eat-3, eat-5, eat-6, ebax-1, ebp-1, ech-1.1,
ech-1.2, ech-2, ech-3, ech-4, ech-5, ech-6, ech-8, ech-9, eco-1, ecps-1, edc-3, edc-4, edg-1, eea-1, EEED8.12, EEED8.13, EEED8.14, EEED8.15, EEED8.18, EEED8.3, EEED8.4, eef-1A.1, eef-1A.2, eef-1B.1, eef-1B.2,
eef-1G, eef-2, eel-1, eelo-1, eelo-2, efa-6, efhc-1, efhd-1, efk-1, efl-3, efn-2, efn-3, efr-3, efsc-1, eftu-2, egal-1, EGAP2.1, EGAP2.2, EGAP4.1, EGAP5.1, EGAP9.4, egas-2, egas-3, egas-4, egc-1,
egc-2, egc-3, egg-1, egg-2, egg-3, egg-4, egg-5, egg-6, egl-10, egl-13, egl-15, egl-17, egl-18, egl-2, egl-20, egl-23, egl-26, egl-3, egl-30, egl-38, egl-4, egl-43, egl-45, egl-47, egl-5,
egl-6, egl-9, egli-1, ego-1, ego-2, egrh-1, egrh-3, ehbp-1, ehn-3, ehs-1, eif-1, eif-1.A, eif-2A, eif-2alpha, eif-2Balpha, eif-2Bbeta, eif-2Bdelta, eif-2Bepsilon, eif-2beta, eif-2Bgamma, eif-2D, eif-2gamma, eif-3.B, eif-3.C, eif-3.D,
eif-3.E, eif-3.F, eif-3.G, eif-3.H, eif-3.I, eif-3.J, eif-3.K, eif-4A3, eif-6, eipr-1, ekl-1, ekl-4, ekl-6, ekl-7, elac-2, elb-1, elc-1, elf-1, elk-2, elks-1, ell-1, elli-1, elmd-1, elo-1, elo-2,
elo-3, elo-4, elo-5, elo-7, elo-8, elo-9, elof-1, elp-1, elpc-1, elpc-2, elpc-3, elpc-4, elt-1, elt-2, elt-6, elt-7, emb-1, emb-27, emb-30, emb-4, emb-5, emb-8, emb-9, emc-1, emc-2,
emc-3, emc-5, emc-6, eme-1, emg-1, emr-1, emre-1, end-1, end-3, endu-1, endu-2, enee-1, eng-1, enol-1, enpl-1, enpp-1, enri-1, enri-2, ensa-1, ensh-1, ent-2, ent-3, ent-4, ent-6, ent-7,
enu-3.4, enu-3.6, eor-1, eor-2, epac-1, epg-2, epg-3, epg-4, epg-5, epg-6, epg-7, epg-8, epg-9, epi-1, epic-2, epic-3, eppl-1, eps-8, ept-1, era-1, ercc-1, erd-2.2, erfa-1, erfa-3, erg-28,
ergi-1, ergi-2, ergi-3, ergo-1, erh-1, erh-2, eri-1, eri-12, eri-3, eri-5, eri-6, eri-7, eri-9, erl-1, erm-1, ero-1, erp-44.1, erp-44.2, erp-44.3, ess-2, esyt-2, etc-1, etfa-1, etfb-1, etfr-1,
ethe-1, ets-10, ets-4, ets-6, ets-7, ets-8, eva-1, evl-14, evl-18, evl-20, exc-12, exc-13, exc-14, exc-15, exc-4, exc-5, exc-6, exc-7, exh-1, exl-1, exo-1, exo-3, exoc-7, exoc-8, exos-2,
exos-3, exos-4.2, exos-8, exos-9, exp-1, exp-2, eya-1, F01D4.5, F01D5.1, F01D5.2, F01D5.5, F01D5.6, F01D5.7, F01D5.8, F01E11.17, F01E11.3, F01F1.11, F01F1.15, F01F1.2, F01F1.3, F01G10.10, F01G10.4, F01G10.5, F01G10.6, F01G12.1,
F01G12.18, F01G12.6, F01G4.4, F01G4.6, F02A9.1, F02A9.7, F02C12.1, F02C12.2, F02C9.1, F02C9.2, F02D10.3, F02D10.6, F02D8.1, F02D8.9, F02E11.3, F02E11.4, F02E11.7, F02E9.1, F02E9.10, F02E9.3, F02E9.5, F02E9.7, F02H6.2, F02H6.3, F02H6.4,
F02H6.6, F02H6.7, F02H6.71, F07A11.1, F07A11.4, F07A11.5, F07A5.4, F07B10.4, F07B10.7, F07B7.1, F07B7.13, F07B7.2, F07B7.8, F07C3.16, F07C3.3, F07C3.9, F07C4.10, F07C4.6, F07C6.2, F07C6.3, F07C6.4, F07D3.3, F07E5.12, F07E5.4, F07E5.5,
F07E5.8, F07F6.1, F07F6.2, F07F6.7, F07F6.8, F07G11.1, F07G11.2, F07G11.7, F07G6.10, F07G6.2, F07G6.3, F07G6.9, F07H5.10, F07H5.13, F07H5.7, F08A7.1, F08A8.5, F08A8.8, F08B12.4, F08B4.3, F08B6.1, F08C6.5, F08D12.2, F08D12.3, F08D12.7,
F08F1.3, F08F1.4, F08F1.9, F08F3.1, F08F3.6, F08F3.8, F08F8.10, F08F8.6, F08F8.7, F08F8.9, F08G12.1, F08G12.11, F08G12.3, F08G12.5, F08G2.4, F08G2.5, F08G2.8, F08G5.3, F08H9.2, F09A5.2, F09A5.3, F09B12.5, F09B12.7, F09B9.4, F09C11.1,
F09C12.2, F09C12.8, F09C6.10, F09C6.11, F09C6.12, F09C6.13, F09C6.14, F09C6.15, F09C6.16, F09C8.1, F09C8.2, F09D12.2, F09E10.1, F09E10.5, F09E10.6, F09E10.7, F09E5.11, F09E5.12, F09E5.3, F09E5.7, F09E5.8, F09F7.5, F09F7.6, F09F9.1, F09F9.3,
F09G2.1, F09G2.2, F09G2.8, F09G8.10, F09G8.5, F09G8.7, F10A3.11, F10A3.12, F10A3.16, F10A3.17, F10A3.4, F10B5.2, F10C1.1, F10C1.3, F10C1.8, F10C1.9, F10C2.3, F10C2.5, F10C2.7, F10D11.2, F10D11.3, F10D11.4, F10D11.5, F10D11.6, F10D2.10,
F10D2.8, F10D7.3, F10D7.4, F10E7.1, F10E7.11, F10E7.2, F10E7.3, F10E7.5, F10E7.6, F10E7.9, F10E9.1, F10E9.10, F10E9.11, F10E9.12, F10E9.2, F10E9.3, F10E9.4, F10E9.5, F10E9.7, F10G2.1, F10G2.4, F10G2.7, F10G7.10, F10G7.12, F10G7.5,
F10G7.6, F10G7.9, F10G8.2, F10G8.9, F11A1.2, F11A10.5, F11A10.6, F11A5.13, F11A5.15, F11A5.16, F11A5.17, F11A5.5, F11A5.6, F11A5.9, F11A6.15, F11C1.1, F11C1.10, F11C1.4, F11C1.7, F11C1.9, F11C7.2, F11C7.6, F11D11.21, F11D11.3, F11D5.1,
F11D5.5, F11D5.7, F11E6.11, F11E6.4, F11E6.6, F11E6.8, F11E6.9, F11F1.1, F11F1.8, F11G11.13, F11G11.14, F11G11.4, F11G11.5, F12A10.6, F12A10.8, F12A10.9, F12D9.2, F12E12.12, F12E12.2, F12E12.6, F12F6.1, F12F6.17, F12F6.2, F12F6.8, F13A2.1,
F13A2.2, F13A2.3, F13A2.4, F13A2.5, F13A2.6, F13A2.9, F13A7.1, F13A7.11, F13A7.12, F13A7.14, F13A7.7, F13B12.1, F13B12.2, F13B12.4, F13B12.6, F13B12.7, F13B6.1, F13B6.2, F13B6.3, F13C5.3, F13D11.3, F13D11.4, F13D12.10, F13D12.3, F13D12.5,
F13D12.8, F13D2.1, F13E6.1, F13E6.2, F13E9.11, F13E9.13, F13E9.16, F13E9.5, F13E9.9, F13G3.10, F13G3.12, F13H10.1, F13H10.3, F13H10.5, F13H10.6, F13H10.8, F13H10.9, F13H6.4, F13H6.5, F13H8.1, F13H8.11, F13H8.12, F13H8.3, F13H8.6, F13H8.8,
F14B4.1, F14B6.2, F14B6.3, F14B6.4, F14B6.6, F14B8.5, F14D2.14, F14D2.15, F14D2.19, F14D2.5, F14D2.7, F14D2.8, F14D7.1, F14D7.12, F14D7.14, F14D7.18, F14D7.2, F14D7.3, F14D7.6, F14D7.9, F14E5.2, F14E5.8, F14F3.4, F14F3.5, F14F7.4,
F14F7.5, F14F7.7, F14F8.9, F14F9.2, F14F9.3, F14F9.4, F14F9.5, F14F9.6, F14H12.17, F14H12.2, F14H12.3, F14H12.6, F14H12.7, F14H12.8, F14H3.12, F14H3.14, F14H3.15, F14H3.3, F14H3.4, F14H3.5, F14H3.6, F14H3.9, F14H8.8, F15A4.10, F15A4.5,
F15A8.1, F15B10.3, F15B9.10, F15B9.11, F15B9.6, F15B9.8, F15D3.4, F15D3.5, F15D3.9, F15D4.4, F15D4.5, F15D4.6, F15E6.10, F15E6.5, F15E6.6, F15E6.9, F15G9.1, F15G9.3, F15G9.6, F15H10.10, F15H10.12, F15H10.5, F15H10.7, F15H10.8, F15H10.9,
F15H9.1, F16A11.1, F16B12.1, F16B12.4, F16B12.6, F16B12.7, F16B4.2, F16B4.3, F16B4.6, F16B4.7, F16C3.1, F16C3.3, F16C3.4, F16D3.6, F16F9.1, F16F9.3, F16F9.4, F16G10.1, F16G10.10, F16G10.13, F16G10.14, F16G10.15, F16G10.3, F16G10.5, F16G10.6,
F16G10.7, F16G10.8, F16G10.9, F16H6.10, F16H6.3, F16H6.5, F16H6.6, F16H6.7, F17A2.13, F17A2.4, F17A9.5, F17B5.1, F17B5.10, F17B5.4, F17B5.8, F17C11.11, F17C11.12, F17C11.13, F17C11.6, F17C8.3, F17C8.6, F17C8.7, F17C8.9, F17E5.2, F17E9.15,
F17E9.16, F17E9.2, F17E9.3, F17E9.4, F17E9.5, F17H10.1, F17H10.2, F17H10.4, F18A1.1, F18A11.2, F18A11.3, F18A11.5, F18A12.2, F18A12.7, F18C5.10, F18C5.5, F18E2.15, F18E3.10, F18E3.11, F18E3.12, F18E9.1, F18E9.3, F18E9.4, F18E9.7, F18E9.8,
F18G5.1, F18G5.5, F18G5.6, F18H3.1, F18H3.4, F19B10.1, F19B10.10, F19B10.11, F19B10.13, F19B10.2, F19B10.3, F19B10.4, F19B10.5, F19B10.6, F19B2.5, F19B2.6, F19B2.7, F19B6.1, F19B6.3, F19C6.2, F19C6.3, F19C6.4, F19C6.5, F19C7.2, F19C7.3,
F19C7.4, F19C7.5, F19C7.6, F19F10.11, F19F10.8, F19G12.10, F19G12.11, F19G12.3, F19G12.4, F19G12.9, F19H6.6, F20A1.2, F20A1.4, F20A1.6, F20A1.8, F20B10.3, F20B6.4, F20B6.6, F20B6.7, F20C5.5, F20C5.6, F20C5.7, F20D1.3, F20D12.7, F20D6.1,
F20D6.10, F20D6.11, F20D6.12, F20D6.2, F20D6.5, F20D6.6, F20D6.8, F20D6.9, F20E11.17, F20E11.18, F20E11.5, F20E11.7, F20G2.1, F20G2.2, F20G2.3, F20G2.5, F20G2.6, F20G4.2, F20H11.1, F21A3.11, F21A3.2, F21A3.4, F21A9.2, F21C10.1, F21C10.11,
F21C10.13, F21C10.3, F21C10.4, F21C10.5, F21C10.6, F21C10.7, F21C10.9, F21C3.6, F21C3.7, F21D12.2, F21D12.3, F21D5.3, F21D5.4, F21D5.5, F21D5.6, F21D5.7, F21D5.9, F21D9.1, F21D9.3, F21D9.4, F21E9.2, F21E9.6, F21F3.2, F21F3.4, F21F3.6,
F21F3.7, F21F8.5, F21G4.1, F21G4.3, F21H12.3, F21H7.12, F21H7.2, F21H7.5, F22B3.10, F22B3.5, F22B3.7, F22B5.10, F22B5.4, F22B5.5, F22B5.6, F22B7.1, F22B7.3, F22B7.9, F22B8.3, F22B8.7, F22D3.4, F22D3.5, F22D6.15, F22D6.8, F22D6.9,
F22E12.1, F22E12.3, F22E5.1, F22E5.11, F22E5.13, F22E5.17, F22E5.2, F22E5.21, F22E5.6, F22E5.7, F22E5.8, F22E5.9, F22F1.2, F22F1.3, F22F4.4, F22F4.5, F22F7.2, F22F7.7, F22G12.4, F22G12.8, F22H10.1, F22H10.2, F22H10.4, F22H10.5, F23A7.1,
F23A7.3, F23A7.5, F23A7.8, F23B12.1, F23B12.4, F23B12.7, F23B2.10, F23B2.7, F23C8.1, F23C8.11, F23C8.12, F23C8.7, F23C8.8, F23D12.1, F23D12.10, F23D12.2, F23D12.3, F23D12.4, F23D12.7, F23D12.8, F23F1.10, F23F1.2, F23F1.4, F23F1.5, F23F1.6,
F23F12.12, F23F12.13, F23F12.3, F23G4.1, F23H11.2, F23H11.4, F23H11.5, F23H11.7, F23H12.3, F23H12.5, F23H12.7, F25B3.2, F25B3.4, F25B4.7, F25B4.8, F25B5.5, F25B5.6, F25D1.3, F25D1.5, F25E2.2, F25E2.3, F25E5.1, F25E5.16, F25E5.2, F25E5.5,
F25E5.8, F25E5.9, F25F8.1, F25G6.8, F25G6.9, F25H2.12, F25H2.3, F25H2.4, F25H2.7, F25H5.2, F25H5.7, F25H5.8, F25H8.2, F25H9.2, F26A1.14, F26A1.3, F26A1.4, F26A1.6, F26A1.7, F26A1.8, F26A1.9, F26A3.1, F26A3.4, F26A3.5, F26A3.7,
F26B1.1, F26B1.5, F26B1.8, F26C11.1, F26C11.4, F26D10.13, F26D11.1, F26D11.13, F26D11.2, F26D2.10, F26D2.13, F26D2.14, F26D2.15, F26D2.16, F26E4.2, F26E4.3, F26E4.4, F26E4.7, F26F12.2, F26F12.3, F26F12.4, F26F12.5, F26F12.8, F26F2.1, F26F2.10,
F26F2.11, F26F2.13, F26F2.2, F26F2.3, F26F2.4, F26F2.5, F26F2.7, F26F2.8, F26F2.9, F26F4.12, F26F4.2, F26F4.5, F26F4.6, F26F4.8, F26G1.1, F26G1.10, F26G1.11, F26G1.2, F26G1.3, F26G5.1, F26H11.4, F26H9.5, F27B3.5, F27B3.6, F27B3.7,
F27B3.8, F27C1.1, F27C1.11, F27C1.13, F27C1.2, F27C1.3, F27C1.4, F27C8.2, F27C8.3, F27D4.4, F27D4.6, F27D4.7, F27D9.12, F27D9.3, F27D9.4, F27D9.7, F27E5.3, F27E5.5, F27E5.7, F27E5.8, F27E5.9, F28A10.1, F28A10.10, F28A10.2, F28A10.4,
F28A10.5, F28A10.7, F28A10.8, F28A10.9, F28B1.2, F28B1.3, F28B1.4, F28B1.5, F28B1.9, F28B12.1, F28B12.6, F28B3.1, F28B3.10, F28B3.6, F28B4.1, F28B4.4, F28C1.1, F28C10.1, F28C10.3, F28C10.4, F28C6.10, F28C6.8, F28D1.6, F28D9.4, F28E10.4,
F28E10.5, F28F5.4, F28F5.6, F28F8.7, F28F8.9, F28F9.2, F28F9.3, F28G4.2, F28G4.3, F28G4.4, F28H1.4, F28H1.5, F28H6.4, F28H6.6, F28H6.7, F28H6.8, F28H7.2, F28H7.3, F29A7.3, F29A7.4, F29A7.5, F29A7.6, F29A7.8, F29B9.1, F29B9.11,
F29B9.12, F29B9.5, F29B9.7, F29B9.8, F29C12.6, F29C4.4, F29C6.1, F29D10.2, F29D10.3, F29F11.20, F29G6.1, F29G9.1, F30A10.11, F30A10.13, F30A10.14, F30A10.15, F30A10.2, F30A10.9, F30F8.1, F30F8.10, F30F8.9, F30H5.3, F30H5.5, F31A3.5, F31A9.2,
F31B12.4, F31B9.2, F31B9.3, F31B9.4, F31D4.2, F31D4.8, F31D5.2, F31D5.6, F31D5.7, F31E3.12, F31E3.6, F31E8.1, F31E8.5, F31E9.3, F31E9.6, F31F4.1, F31F4.11, F31F4.17, F31F6.1, F31F6.2, F31F6.3, F31F7.1, F31F7.2, F31F7.3, F32A11.1,
F32A5.4, F32A5.8, F32A7.8, F32B4.1, F32B4.2, F32B4.5, F32B4.8, F32B5.1, F32B5.3, F32B5.6, F32B6.4, F32D1.11, F32D1.3, F32D1.7, F32D8.11, F32D8.12, F32D8.13, F32D8.14, F32D8.2, F32D8.3, F32D8.4, F32D8.5, F32D8.8, F32E10.5, F32G8.2,
F32G8.3, F32H2.10, F32H2.11, F32H2.12, F32H2.6, F32H2.7, F32H2.8, F32H5.1, F32H5.4, F33A8.4, F33A8.7, F33C8.4, F33D11.1, F33D11.10, F33D11.2, F33D11.6, F33D11.7, F33D4.4, F33D4.6, F33E11.3, F33E2.4, F33E2.5, F33E2.6, F33E2.7, F33G12.3,
F33G12.6, F33G12.7, F33H12.1, F33H12.7, F33H2.2, F33H2.3, F33H2.6, F34D10.3, F34D10.4, F34D10.8, F34D10.9, F34D6.1, F34H10.1, F34H10.2, F34H10.3, F34H10.5, F35A5.1, F35A5.2, F35A5.5, F35A5.8, F35B12.10, F35B3.1, F35B3.7, F35C11.2, F35C11.3,
F35C11.4, F35C11.5, F35C11.6, F35C11.7, F35C12.3, F35C5.1, F35C5.3, F35C5.4, F35C8.5, F35C8.9, F35D11.1, F35D11.3, F35D11.4, F35D2.1, F35D2.2, F35D2.6, F35E12.10, F35E12.2, F35E12.6, F35E12.9, F35E2.1, F35E2.5, F35E8.1, F35E8.10, F35E8.13,
F35E8.2, F35E8.4, F35E8.6, F35E8.7, F35E8.9, F35F10.1, F35F10.10, F35F10.13, F35F10.14, F35F10.4, F35F10.5, F35F10.7, F35F11.2, F35F11.3, F35G12.12, F35G12.5, F35G12.7, F35G2.1, F35G2.3, F35G2.5, F35H10.5, F35H10.6, F35H12.1, F35H12.5, F35H12.6,
F35H12.7, F35H8.1, F35H8.12, F35H8.2, F35H8.4, F36A2.10, F36A2.11, F36A2.12, F36A2.14, F36A2.2, F36A2.3, F36A2.9, F36A4.1, F36A4.2, F36A4.3, F36A4.4, F36D1.12, F36D1.13, F36D1.14, F36D1.15, F36D1.4, F36D1.6, F36D1.8, F36D1.9, F36D3.1,
F36D3.14, F36D3.4, F36D3.5, F36D3.8, F36D4.1, F36D4.4, F36D4.5, F36F12.4, F36F12.7, F36F2.1, F36F2.2, F36F2.7, F36F2.8, F36G3.1, F36G3.2, F36G3.3, F36G9.13, F36G9.3, F36G9.7, F36H1.11, F36H1.12, F36H1.3, F36H12.10, F36H12.14, F36H12.15,
F36H12.16, F36H12.17, F36H12.3, F36H12.4, F36H12.5, F36H12.9, F36H2.6, F36H5.12, F36H5.13, F36H5.14, F36H5.4, F36H5.8, F36H5.9, F36H9.1, F36H9.2, F36H9.4, F36H9.5, F36H9.8, F37A4.1, F37A4.2, F37A4.4, F37A4.5, F37A8.1, F37A8.5, F37B12.1,
F37B12.3, F37B4.10, F37B4.14, F37C12.14, F37C12.18, F37C12.21, F37C4.4, F37C4.6, F37C4.7, F37D6.3, F37F2.2, F37H8.2, F37H8.7, F38A1.11, F38A1.13, F38A1.15, F38A1.6, F38A1.8, F38A1.9, F38A5.6, F38A5.8, F38A6.4, F38A6.5, F38B2.2, F38B2.3,
F38B2.6, F38B6.2, F38B6.3, F38B6.4, F38B6.6, F38B6.7, F38B6.8, F38B7.10, F38B7.2, F38C2.1, F38C2.4, F38C2.7, F38E1.10, F38E1.11, F38E1.3, F38E1.6, F38E11.6, F38G1.3, F38H4.16, F38H4.3, F38H4.4, F38H4.6, F39B2.5, F39E9.1, F39E9.14,
F39E9.6, F39E9.7, F39F10.2, F39F10.3, F39F10.4, F39F10.5, F39G3.3, F39G3.4, F39H11.1, F39H12.1, F39H12.3, F39H2.3, F40A3.1, F40A3.2, F40A3.3, F40A3.4, F40A3.6, F40A3.7, F40B5.2, F40C5.1, F40C5.2, F40D4.12, F40E10.5, F40E12.1, F40E12.2,
F40E3.3, F40E3.5, F40E3.6, F40E3.7, F40F11.3, F40F12.3, F40F12.9, F40F4.7, F40F8.12, F40F8.3, F40F8.4, F40F9.10, F40F9.3, F40G12.10, F40G12.11, F40G12.2, F40G12.4, F40G12.5, F40G12.6, F40G12.7, F40G12.9, F40G9.12, F40G9.14, F40G9.17, F40G9.19,
F40G9.5, F40G9.7, F40G9.8, F40G9.9, F40H3.1, F40H3.6, F40H6.2, F40H6.5, F40H6.6, F41B4.3, F41B5.1, F41B5.12, F41C3.1, F41C3.11, F41C3.2, F41C3.6, F41C3.7, F41C3.8, F41C6.4, F41C6.6, F41C6.7, F41D3.11, F41D3.6, F41D3.7, F41D3.8,
F41D3.9, F41D9.2, F41E6.1, F41E6.12, F41E6.15, F41E6.5, F41E6.7, F41E6.8, F41E7.2, F41E7.6, F41E7.9, F41F3.1, F41F3.3, F41F3.8, F41G3.2, F41G3.20, F41G3.21, F41G3.3, F41G3.5, F41G3.6, F41G4.5, F41G4.7, F41G4.8, F41H10.12, F41H10.3,
F41H10.5, F41H10.9, F41H8.1, F42A10.5, F42A10.7, F42A10.9, F42A6.5, F42A6.6, F42A9.3, F42A9.6, F42A9.7, F42A9.8, F42A9.9, F42C5.3, F42C5.4, F42C5.5, F42C5.6, F42C5.9, F42D1.4, F42F12.11, F42F12.4, F42G2.2, F42G2.5, F42G2.7, F42G4.2,
F42G4.6, F42G4.7, F42G8.8, F42H10.2, F42H10.3, F42H10.6, F42H11.1, F43C1.5, F43C1.7, F43C11.1, F43C11.11, F43C11.4, F43C11.5, F43C11.7, F43C11.8, F43C9.1, F43C9.2, F43D2.6, F43E12.1, F43E2.1, F43E2.11, F43E2.6, F43E2.9, F43G6.10, F43G6.16,
F43G6.17, F43G6.8, F43G9.13, F43G9.21, F43G9.4, F43G9.8, F43H9.3, F43H9.4, F44A2.3, F44A2.5, F44A2.7, F44A6.3, F44A6.4, F44B9.5, F44B9.8, F44B9.9, F44D12.10, F44D12.16, F44D12.19, F44D12.2, F44D12.6, F44D12.8, F44E2.10, F44E2.3, F44E2.4,
F44E2.6, F44E2.7, F44E2.8, F44E2.9, F44E5.1, F44E5.15, F44E5.2, F44E5.3, F44E5.4, F44E5.5, F44E7.12, F44E7.3, F44E7.5, F44E7.7, F44E7.9, F44F1.6, F44F4.15, F44F4.3, F44F4.9, F44G3.7, F44G4.1, F44G4.3, F44G4.5, F44G4.6, F45C12.9,
F45D11.1, F45D11.14, F45D11.15, F45D11.16, F45D3.1, F45D3.3, F45E1.1, F45E1.2, F45E1.5, F45E10.2, F45E12.5, F45E12.6, F45E4.5, F45E6.1, F45F2.10, F45F2.11, F45G2.7, F45G2.8, F45G2.9, F45H10.2, F45H10.5, F46A8.11, F46A8.3, F46A8.4, F46A8.5,
F46A8.6, F46A8.7, F46A9.1, F46A9.2, F46B3.1, F46B3.14, F46B3.15, F46B3.23, F46B3.7, F46B3.8, F46B3.9, F46B6.10, F46B6.13, F46B6.4, F46B6.5, F46B6.9, F46C3.2, F46C3.7, F46C5.1, F46C5.10, F46C5.2, F46C5.4, F46C5.7, F46C5.9, F46C8.1,
F46C8.3, F46C8.8, F46E10.18, F46E10.2, F46E10.3, F46F11.1, F46F11.11, F46F11.8, F46F2.4, F46F3.3, F46F5.1, F46F5.10, F46F5.11, F46F5.12, F46F5.13, F46F5.14, F46F5.16, F46F5.4, F46F5.5, F46F5.8, F46G10.1, F46G10.2, F46G10.4, F46G11.2, F46G11.4,
F46G11.6, F46H5.4, F46H5.5, F46H6.5, F47B10.3, F47B10.4, F47B10.5, F47B10.6, F47B10.8, F47B10.9, F47B3.1, F47B3.2, F47B3.3, F47B3.4, F47B3.5, F47B3.6, F47B3.7, F47B7.2, F47B7.3, F47B7.5, F47B8.1, F47B8.10, F47B8.13, F47B8.14, F47B8.18,
F47B8.2, F47B8.3, F47B8.5, F47B8.8, F47C12.12, F47C12.6, F47D12.3, F47D12.6, F47D12.9, F47D2.11, F47E1.1, F47E1.17, F47E1.2, F47E1.4, F47F2.2, F47F2.3, F47F6.4, F47G3.3, F47G3.4, F47G4.4, F47G4.5, F47G6.3, F47G9.4, F47G9.6, F47H4.2,
F48A11.2, F48A11.4, F48A9.1, F48A9.2, F48B9.1, F48B9.3, F48B9.8, F48C1.11, F48C1.3, F48C1.5, F48C1.6, F48C1.8, F48C1.9, F48C5.2, F48E3.2, F48E3.9, F48E8.2, F48E8.3, F48E8.4, F48E8.8, F48F5.6, F48F7.3, F48F7.5, F48F7.6, F48G7.12,
F48G7.13, F48G7.5, F48G7.7, F48G7.8, F48G7.9, F49A5.10, F49B2.6, F49C12.1, F49C12.11, F49C12.12, F49C12.15, F49C12.2, F49C12.3, F49C12.4, F49C12.6, F49C12.7, F49C12.9, F49C5.10, F49C5.11, F49C5.12, F49C5.3, F49C5.5, F49C5.7, F49D11.10, F49D11.11
